# NCOA3 (nuclear receptor coactivator 3)

Organism: Homo sapiens
Source: RegNetwork

Targets (55):
- AR (androgen receptor)
- ATAD2 (ATPase family AAA domain containing 2)
- BCL2 (BCL2 apoptosis regulator)
- BMP6 (bone morphogenetic protein 6)
- BMP7 (bone morphogenetic protein 7)
- BRCA1 (BRCA1 DNA repair associated)
- CCND1 (cyclin D1)
- CHUK (component of inhibitor of nuclear factor kappa B kinase complex)
- CREBBP (CREB binding lysine acetyltransferase)
- DDX17 (DEAD-box helicase 17)
- DDX5 (DEAD-box helicase 5)
- E2F1 (E2F transcription factor 1)
- EP300 (EP300 lysine acetyltransferase)
- EPO (erythropoietin)
- ERBB2 (erb-b2 receptor tyrosine kinase 2)
- ESR1 (estrogen receptor 1)
- ESR2 (estrogen receptor 2)
- ESRRA (estrogen related receptor alpha)
- ESRRB (estrogen related receptor beta)
- GTF2B (general transcription factor IIB)
- IKBKB (inhibitor of nuclear factor kappa B kinase subunit beta)
- IKBKG (inhibitor of nuclear factor kappa B kinase regulatory subunit gamma)
- JUN (Jun proto-oncogene, AP-1 transcription factor subunit)
- KAT2B (lysine acetyltransferase 2B)
- MAPK1 (mitogen-activated protein kinase 1)
- MAPK14 (mitogen-activated protein kinase 14)
- MMP10 (matrix metallopeptidase 10)
- MMP7 (matrix metallopeptidase 7)
- MMS19 (MMS19 cytosolic iron-sulfur assembly component)
- NCOA3 (nuclear receptor coactivator 3)
- NCOR2 (nuclear receptor corepressor 2)
- NPAS2 (neuronal PAS domain protein 2)
- NR1H2 (nuclear receptor subfamily 1 group H member 2)
- NR1H3 (nuclear receptor subfamily 1 group H member 3)
- NR1I2 (nuclear receptor subfamily 1 group I member 2)
- NR4A1 (nuclear receptor subfamily 4 group A member 1)
- PGR (progesterone receptor)
- PIN1 (peptidylprolyl cis/trans isomerase, NIMA-interacting 1)
- PLAC1 (placenta associated 1)
- PPARG (peroxisome proliferator activated receptor gamma)
- PRMT1 (protein arginine methyltransferase 1)
- PSMB9 (proteasome 20S subunit beta 9)
- PSME3 (proteasome activator subunit 3)
- RARA (retinoic acid receptor alpha)
- RARB (retinoic acid receptor beta)
- RARG (retinoic acid receptor gamma)
- RELA (RELA proto-oncogene, NF-kB subunit)
- RXRA (retinoid X receptor alpha)
- RXRB (retinoid X receptor beta)
- SMARCE1 (SWI/SNF related BAF chromatin remodeling complex subunit E1)
- SUFU (SUFU negative regulator of hedgehog signaling)
- SUMO1 (small ubiquitin like modifier 1)
- TBP (TATA-box binding protein)
- THRB (thyroid hormone receptor beta)
- YWHAH (tyrosine 3-monooxygenase/tryptophan 5-monooxygenase activation protein eta)
